Organism: Homo sapiens
Source: Harmonizome dataset PFOCR Pathway Figure Associations 2023
Set type: pathway

Genes (7):
GLI1, JUN, MDM2, NUMB, PTCH1, PTEN, REN

Gene list: PMC2905064__F2
Integration of oncogenic and tumor suppressor inputs by the GLI code in cancer (Pathway Figure Optical Character Recognition, )
Study: PMC2905064
Link: https://pfocr.wikipathways.org/figures/PMC2905064__F2.html
